Organism: Arabidopsis thaliana
Source: Plant Cistrome DAP-seq (O'Malley et al. 2016)
Assay: DAP-seq on native, methylated leaf genomic DNA
Peaks: 696
Target rule: peak summit from 1,000 bp upstream to 200 bp downstream of the gene start

Genes with a peak near their start (245):
BT3, GIK, SS3, RHD3, AT2G37980, ATMAP4K ALPHA1, AT3G01060, PAL2, EXLA2, AT3G09980, AT3G50140, LEA14, AT1G32290, RRA1, MGD1, AT1G05860, AT3G60980, AT2G40760, GPP1, AT2G33690, AT2G13440, AT1G55040, ABCG5, GAUT15, AT3G01520,
CDC48C, AT1G79540, LHCB2.2, AT2G30830, AT3G18950, AT5G57300, GDI1, MGT4, AT3G21755, QUA1, CYP71B10, AT5G05240, DAD1, AT2G46290, AT3G45420, GLIP6, AT4G39795, AT3G07910, AT1G11640, AT4G34310, AT4G01410, CWLP, MYB97, AT5G38730, ERF53,
EMB3143, ENODL16, AT1G68710, XIB, AT5G03660, AT1G50290, AT1G01810, AT5G01175, AT4G13720, PIP1A, MYB120, AT1G67570, AT2G10602, MKK5, DIT2.1, ATRER1C1, AT1G66235, MUR3, PRA1.G1, AT1G19960, HVA22D, AT3G14480, AT3G20390, AT4G30100, BSK7,
AT5G65300, AT5G60460, COR47, DBR1, AT2G32240, UPL2, AT3G61420, VLN3, NRPB3, EMB2730, AT1G15830, AT3G24600, AT3G19990, PLDP2, CLPP6, AT4G11870, AT2G42320, HD1, AT1G01240, AT2G31940, EXO70D1, AT1G29470, AT1G55630, AT3G47830, AT4G36510,
GRX480, AT2G34970, AT4G38410, GulLO1, ATPD, AT1G01471, AT2G01970, AT5G42635, RGF6, AT3G19020, AT3G57570, AT1G55365, AT3G60897, AT5G38720, AT1G03520, ADH1, PQL3, ATERDJ3A, AT2G45161, emb2737, AT5G03030, AT3G59052, OFP12, AT5G67455, AT2G01480,
AT1G72530, AUR3, AT4G09649, FTRA1, AT2G28085, AT2G01023, AT1G15825, PP2-A1, AT4G38401, AT5G01881, NTT, AT1G14225, AT1G05136, AT2G04090, AT3G28330, PRHA, AT3G21781, AT4G01400, AT3G10986, DEAR3, ATS, AT2G01680, PAO3, AT3G22540, AT5G23850,
CINV1, AT4G39838, HDT4, AT1G04670, ZR3, AT2G40200, AT4G15120, AMR1, NDF5, KNAT3, NUDT7, POM1, LHCB6, AT5G52970, APY2, AT3G57540, AT3G02120, AT5G02870, HPR3, HKL3, PGPS2, AT5G57310, AT1G04930, Tic20-I, SNRK2.5,
AT5G50830, PUB26, CAT5, FHIT, TLP7, AT3G55410, AT4G26040, AT1G04945, AT3G04650, AT1G30730, AT2G45620, SARA1A, DHS1, BGLU14, AT1G14930, AT2G04190, AT5G62580, COL4, AT4G38405, AT3G48460, AT4G38140, AT2G33550, MYB5, AT1G77680, AT5G38820,
AT2G25760, AT3G44140, NPSN13, HSF1, AT2G07687, LRS1, CSI1, AT3G13880, AT5G12100, AT5G42320, AT3G48550, AT4G30040, GSA1, AT3G19920, AT3G01210, UDG4, AT3G19630, AT3G03890, AT1G04778, SYP61, HXK2, AT1G75000, PERK14, AT4G30097, AT1G64500,
AT5G28040, SERAT1;1, AT1G11630, AT1G64618, AT1G02710, AT3G21215, TIP2, AT4G12710, RHA3A, AT3G11591, NP3, GSA2, RCAR1, AT4G17760, WOX13, FRS2, AT3G49350, PRX52, DPA4, TOP3A

Regulon: AT4G28140 binding targets
Family: AP2EREBP
Product: Integrase-type DNA-binding superfamily protein
GEO sample: GSM1925046
